Organism: Homo sapiens
Source: Human Phenotype Ontology gene annotations

Genes with this phenotype in their diseases (10):
- KIF15 (kinesin family member 15): 21q22.11q22.12 microdeletion syndrome (ORPHA:261323, occasional)
- KDM6B (lysine demethylase 6B): neurodevelopmental disorder with coarse facies and mild distal skeletal abnormalities (OMIM:618505, 1/1)
- GNB2 (G protein subunit beta 2): neurodevelopmental disorder with hypotonia and dysmorphic facies (OMIM:619503, 1/12)
- WDR26 (WD repeat domain 26): Intellectual disability-seizures-abnormal gait-facial dysmorphism syndrome (ORPHA:513456, occasional)
- ZSWIM6 (zinc finger SWIM-type containing 6): neurodevelopmental disorder with movement abnormalities, abnormal gait, and autistic features (OMIM:617865, 1/7)
- NEXMIF (neurite extension and migration factor): X-linked intellectual disability, Cantagrel type (OMIM:300912, 2/7)
- KLHL20 (kelch like family member 20): neurodevelopmental disorder with early-onset seizures, facial dysmorphism, and behavioral abnormalities (OMIM:621390, 1/1)
- DPAGT1 (dolichyl-phosphate N-acetylglucosaminephosphotransferase 1): DPAGT1-CDG (ORPHA:86309, very rare)
- AFF2 (ALF transcription elongation factor 2): FRAXE intellectual disability (ORPHA:100973, occasional); FRAXE intellectual disability (OMIM:309548, 1/4)
- YME1L1 (YME1 like 1 ATPase): optic atrophy 11 (OMIM:617302, 1/4)

Phenotype: Stereotypical body rocking
Habitual repetitive movement of the entire body, front to back or side to side.
Identifier: HP:0012172
Parent terms: is a Stereotypic whole-body movements
